SEMA3B (Homo sapiens): relations recorded in curated interaction databases

SEMA3B interacts with ALPI (BioGRID) [PMID 33961781]; ALPP (BioGRID) [PMID 33961781]; ARSA (BioGRID) [PMID 33961781]; BCAN (BioGRID) [PMID 33961781]; BOD1L1 (IntAct/BioGRID) [PMID 26496610]; BOLL (IntAct/BioGRID) [PMID 32296183]; BTNL2 (BioGRID) [PMID 33961781]; C1orf54 (BioGRID) [PMID 33961781]; C4BPB (BioGRID) [PMID 33961781]; CARD10 (IntAct/BioGRID) [PMID 32296183]; CBLN4 (BioGRID) [PMID 33961781]; CFC1 (BioGRID) [PMID 33961781]; CLEC11A (BioGRID) [PMID 33961781]; CREBBP (BioGRID) [PMID 32238831]; CRIPTO (BioGRID) [PMID 33961781]; CRISP2 (BioGRID) [PMID 33961781]; CYSRT1 (IntAct/BioGRID) [PMID 32296183]; DNAJB9 (BioGRID) [PMID 33961781]; DNASE1L1 (BioGRID) [PMID 33961781]; EDN3 (BioGRID) [PMID 33961781]; EPHA7 (BioGRID) [PMID 33961781]; ESR1 (BioGRID) [PMID 33731348]; FMOD (BioGRID) [PMID 33961781]; GGH (BioGRID) [PMID 33961781]; GLDC (BioGRID) [PMID 33961781].
SEMA3B interacts with HNRNPL (BioGRID) [PMID 28611215]; HSF2BP (IntAct/BioGRID) [PMID 32296183]; HSPA5 (BioGRID) [PMID 33961781]; IGLL5 (BioGRID) [PMID 33961781]; IL12RB1 (BioGRID) [PMID 33961781]; IL5RA (BioGRID) [PMID 33961781]; ISLR (BioGRID) [PMID 33961781]; KIF14 (BioGRID) [PMID 31586073]; KLK1 (BioGRID) [PMID 33961781]; KPRP (IntAct/BioGRID) [PMID 32296183]; KRTAP1-1 (IntAct/BioGRID) [PMID 32296183]; KRTAP10-8 (IntAct/BioGRID) [PMID 32296183]; KRTAP10-9 (IntAct/BioGRID) [PMID 32296183]; KRTAP12-2 (IntAct/BioGRID) [PMID 32296183]; KRTAP19-5 (IntAct/BioGRID) [PMID 32296183]; KRTAP5-9 (IntAct/BioGRID) [PMID 32296183]; LY86 (BioGRID) [PMID 33961781]; LYPD6B (BioGRID) [PMID 33961781]; LYZL6 (BioGRID) [PMID 33961781]; MDFI (IntAct/BioGRID) [PMID 32296183]; MFAP4 (BioGRID) [PMID 33961781]; NAA10 (IntAct/BioGRID) [PMID 32296183]; NAAA (BioGRID) [PMID 33961781]; NBPF19 (BioGRID) [PMID 32296183]; NOTCH2NLA (BioGRID) [PMID 32296183].
SEMA3B interacts with NOTCH2NLC (IntAct) [PMID 32296183]; NRP1 (HPRD) [PMID 10196546]; NRP2 (HPRD) [PMID 10196546]; P3H1 (BioGRID) [PMID 33961781]; PAK6 (IntAct/BioGRID) [PMID 21988832]; PDGFRA (BioGRID) [PMID 33961781]; PI15 (BioGRID) [PMID 33961781]; PICK1 (IntAct/BioGRID) [PMID 32296183]; PRG2 (BioGRID) [PMID 33961781]; PTCH1 (BioGRID) [PMID 33961781]; RBPMS2 (IntAct/BioGRID) [PMID 32296183]; SDF2L1 (BioGRID) [PMID 33961781]; SEMA3A (HPRD) [PMID 10196546]; SIRPD (BioGRID) [PMID 33961781]; SLC33A1 (IntAct/BioGRID) [PMID 26496610]; SLURP1 (BioGRID) [PMID 33961781]; SOX2 (BioGRID) [PMID 34732716]; TAFAZZIN (BioGRID) [PMID 33961781]; TGOLN2 (BioGRID) [PMID 35696571]; TMEM25 (BioGRID) [PMID 33961781]; TRGV3 (BioGRID) [PMID 33961781]; TRIM25 (BioGRID) [PMID 29117863]; TRIM67 (BioGRID) [PMID 36215168]; TRIP13 (IntAct/BioGRID) [PMID 32296183]; UQCC1 (BioGRID) [PMID 33961781].
SEMA3B interacts with USP11 (IntAct/BioGRID) [PMID 26496610]; ZRANB1 (BioGRID) [PMID 35944360].